Capra nubiana: curated Gene Ontology annotations
Source: UniProt-GOA
Evidence codes: ISS sequence or structural similarity

mitochondrial inner membrane (cellular component, GO:0005743)
- MT-CYB (Cytochrome b): located in, ISS
